cholesterol binding (GO:0015485)
Caenorhabditis elegans, WormEnrichr library GO Molecular Function AutoRIF

Set type: genes linked to the term through PubMed papers that mention both

Genes (36):
mec-10 nap-1 adk-1 nex-1 daf-2 hmgs-1 mec-2 pmt-2 chup-1 rab-5 rme-1 daf-12 nduf-7 mrpl-36 obr-1 ulp-4 lec-5 daf-16 sams-1 acdh-1 nck-1 mec-4 rme-6 arf-1 tbc-2
ced-4 strm-1 sbp-1 rplp-0 rab-7 mec-6 lec-1 atfs-1 stl-1 K07C5.2 eef-1A.2
